K11-linked polyubiquitin modification-dependent protein binding
Macaca mulatta, Gene Ontology annotations

Binding to a protein upon poly-ubiquitination formed by linkages between lysine residues at position 11 in the target protein.

Identifier: GO:0071795
Parent terms: is a polyubiquitin modification-dependent protein binding
Aspect: molecular function
Evidence codes: IEA electronic annotation

Genes annotated directly (1):
- MINDY2 (MINDY lysine 48 deubiquitinase 2): enables, IEA
